Organism: Homo sapiens
Source: ChEA3, GTEx co-expression library
Content: the 300 genes whose expression follows the factor's most closely across GTEx samples

Co-expressed genes (300):
PER3, TEF, CEP68, NFIX, ZBTB41, FBXO3, ZFYVE9, VN1R1, KLHDC1, ZFPM2, ZNF510, TOGARAM1, RBFOX2, ZNF25, POU6F1, TRIM23, KPNA5, PPP3CB, RNF146, ORMDL2, ORC4, CIPC, DBP, ZDHHC17, PCMTD2,
OIP5-AS1, ASH1L, ZNF521, ZNF566, RPAP2, DSTYK, SP4, RUFY2, ZC3H6, KCNJ12, RUNX1T1, PARP2, CLASP1, ARHGDIA, CECR2, PYGO1, BHLHE41, ACVR2B, GPATCH8, RPRD2, MAPK8, TTC21B, VPS50, ANK3, REV1,
RALGAPA1, RBFADN, EIF4A2, ZNF420, ZFP2, RMND5A, ZNF721, ZNF302, MICU3, USP24, ZNF30, CDH15, FOXJ3, PTPN4, CLASP2, MAB21L1, CIART, EIF4A1, LMAN2, NOVA1, KIF1B, CHFR, ALS2, ARPC3, NBEA,
DOP1A, TAF10, AMIGO1, ADAM22, CRY2, ZNF248, PUM1, KMT2A, ZNF532, CLVS2, ATRX, ZYG11B, TTC7B, KIAA0408, MAP4K3, ZNF568, WAC, RAVER1, PPP4C, KCTD8, PWAR6, BCL7A, C2CD5, COPE, NLRP2B,
ZNF461, FBXL17, EPC2, ANKRD46, CHIC1, GNPDA2, STXBP5L, TSC1, TMEM266, KCND2, ZBTB18, PRELID1, GPRASP3, DIRAS2, POLR3F, ARHGEF12, GPALPP1, TCF4, ARPC4, TOP2B, GARNL3, LINC00667, TUBGCP4, ZFP14, GPR137C,
POLD4, HERC1, HECTD4, STK16, UBAP1L, CROCCP3, SCN1B, GRIK2, VSX1, LINC02060, PFN1, ZNF554, PAK5, CLIC1, LINC01719, ZNF423, FSTL5, CNKSR2, ZMYND11, TNRC6C, PAX6, NR3C2, SH3GL2, SBK1, DPP8,
WSCD2, RIF1, USP22, SNHG28, ZNF285, MAPK9, GRM1, ANK2, ANKRD13C, SMIM13, ZNF549, SRRM4, ETV1, PRRT2, GPRASP1, NREP, ZNF157, C14orf119, EZH1, SUN1, CHN2, NRXN3, STH, ZNF835, KCNC1,
ZNF519, B4GALNT1, PSENEN, TMEM178A, SCN2A, ALYREF, TUBA8, CA10, PTGR3, NPTX1, TNIP2, SF3B4, TTC33, E2F4, ABRACL, SYT4, EPC1, KCNK9, ARPC1B, TRAPPC6B, TNKS, CLK4, ZNF418, GGT7, TARS3,
SRGAP3, MAGEE2, CACNA2D1, LUC7L3, KCNA1, STXBP1, GABRB2, SYT2, GATAD2A, NAGA, PCDHA5, UBE2QL1, TNKS2, PCLO, ZIC3, SYNGR1, SCAMP1, CUL5, TIAM1, KLC1, CLCN4, ZFP37, TBC1D17, PDE6C, TRIM14,
ZNF181, SYNE1, GRIA4, PPM1H, PPFIA4, ZIC4, MATR3, MTX1, EN2, KXD1, KIDINS220, SNAP25, CAPS2, NADK, SPTBN4, HIVEP2, ZBTB4, BAX, SS18L1, MYT1, TRIM3, ZNF605, CACNG2, CNPY1, CALN1,
PHF2, ATP2B2, PCDHGC4, PPIP5K1, GABRA6, ADAM20P1, ZNF280D, SALL2, ZIC2, MINDY2, KCTD6, RPN1, NKAIN1, PPM1L, OPCML, ENO2, RELN, ARVCF, ICA1L, MAPT, RIT2, ZSCAN26, USB1, BRMS1, ALG3,
ATP6V0E1, BLTP1, NRG2, TRMT9B, TACC3, SLC35F4, SRSF9, CLSTN1, KCTD2, TDRKH-AS1, AKAIN1, TMEM74, PCBP4, TMEM106B, ABLIM1, POC1A, GALNS, ZIC5, CDKN1B, ANKRD26, KIAA0087, HTR5A, TRADD, NEUROD1, LINC02110

Transcription factor: NR1D2 (nuclear receptor subfamily 1 group D member 2)
